# epithelial cell differentiation involved in kidney development

Organism: Homo sapiens
Source: Harmonizome dataset GO Biological Process Annotations
Set type: biological process
Association: gene-biological process associations from curated gene annotations
Measurement: association by literature curation

The process in which relatively unspecialized cells acquire specialized structural and/or functional features of an epithelial cell that characterize the cells of the kidney as it progresses from its formation to the mature state. (Gene Ontology, GO_0035850)

Genes (10):
- BASP1 (brain abundant membrane attached signal protein 1)
- CD24 (CD24 molecule)
- CD34 (CD34 molecule)
- FOXC2 (forkhead box C2)
- KLF15 (KLF transcription factor 15)
- MEF2C (myocyte enhancer factor 2C)
- MTSS1 (MTSS I-BAR domain containing 1)
- PROM1 (prominin 1)
- PTPRO (protein tyrosine phosphatase receptor type O)
- WT1 (WT1 transcription factor)

Link: http://amigo.geneontology.org/amigo/term/GO:0035850
